Organism: Mus musculus
Source: Gene Ontology annotations
Aspect: biological process
Evidence codes: ISO sequence orthology

Genes annotated directly (1):
- Grb14 (growth factor receptor bound protein 14): involved in, ISO

GO term: negative regulation of meiotic cell cycle process involved in oocyte maturation
Any process that stops, prevents or reduces the frequency, rate or extent of meiotic cell cycle process involved in oocyte maturation.
Identifier: GO:1904145
Synonyms: down regulation of meiotic cell cycle process involved in oocyte maturation; down-regulation of meiotic cell cycle process involved in oocyte maturation; downregulation of meiotic cell cycle process involved in oocyte maturation
Parent terms: is a negative regulation of cell cycle process; is a negative regulation of meiotic cell cycle; is a negative regulation of oocyte maturation; is a regulation of meiotic cell cycle process involved in oocyte maturation
Regulates: negatively regulates meiotic cell cycle process involved in oocyte maturation
